PMC9476651-Table 4.xlsx-HER2-Type 2 T-helper Cells ERBB2
Homo sapiens, Enrichr library Rummagene kinases

Study: PMC9476651
Set type: gene sets mined from supplementary tables of open-access papers
Resource: https://rummagene.com/

Genes (25):
- ATG5 (autophagy related 5)
- ERBB2 (erb-b2 receptor tyrosine kinase 2)
- GGA3 (golgi associated, gamma adaptin ear containing, ARF binding protein 3)
- GRB2 (growth factor receptor bound protein 2)
- GRB7 (growth factor receptor bound protein 7)
- MIEN1 (migration and invasion enhancer 1)
- MIF4GD (MIF4G domain containing)
- MRPS7 (mitochondrial ribosomal protein S7)
- NOTCH2 (notch receptor 2)
- PDSS2 (decaprenyl diphosphate synthase subunit 2)
- PGAP3 (post-GPI attachment to proteins phospholipase 3)
- PNMT (phenylethanolamine N-methyltransferase)
- PPP1R1B (protein phosphatase 1 regulatory inhibitor subunit 1B)
- RTN4IP1 (reticulon 4 interacting protein 1)
- RUMY1 (regulator of UNG2 and MKLN1 interacting yippee protein 1)
- RUMY2 (RUMY family member 2)
- RUMY3 (RUMY family member 3)
- RUMY4 (RUMY family member 4)
- SCML4 (Scm polycomb group protein like 4)
- SLC25A19 (solute carrier family 25 member 19)
- SOBP (sine oculis binding protein homolog)
- SP2 (Sp2 transcription factor)
- SRGAP2 (SLIT-ROBO Rho GTPase activating protein 2)
- STARD3 (StAR related lipid transfer domain containing 3)
- TCAP (titin-cap)
